Organism: Sus scrofa
Source: Gene Ontology annotations
Aspect: biological process
Evidence codes: IEA electronic annotation

Genes annotated directly (1):
- SLC25A32 (solute carrier family 25 member 32): involved in, IEA

GO term: mitochondrial FAD transmembrane transport
The process in which FAD is transported across a mitochondrial membrane, into or out of the mitochondrion.
Identifier: GO:1990548
Parent terms: is a FAD transmembrane transport
